o6-benzylguanine
Homo sapiens, DSigDB

Evidence: PubChem bioassay activity

Targets (4):
- CYP3A4 (cytochrome P450 family 3 subfamily A member 4): Potency 7.9433 uM
- CYP2C19 (cytochrome P450 family 2 subfamily C member 19): Potency 6.3096 uM
- DRD3 (dopamine receptor D3)
- CYP1A2 (cytochrome P450 family 1 subfamily A member 2)
